Organism: Homo sapiens
Source: Harmonizome dataset GTEx Tissue Gene Expression Profiles (part 3 of 3)
Set type: tissue
Association: gene-tissue associations by differential expression of gene across tissues
Measurement: gene expression by RNA-seq

Low expression, continued:
LMO2, GIPC1, ZFYVE16, OAS3, LUZP2, HIBADH, RAPGEF2, SBNO2, POU3F3, HELQ, PCNP, DCK, ZNF639, CYP2G1P, HUS1, DELE1, KNCN, ZMYND8, SIKE1, TMEM106B, C14orf119, NRBP1, TMEM222, PIBF1, EGFLAM-AS4,
NUDT1, VPS45, ACADSB, BANP, ZNF383, GPATCH4, MIDN, ZCRB1, PPP3CC, TECR, SEMA6C, ARHGEF11, IFNG, TSBP1, ATP2B4, PRKN, HCFC1, ALKBH6, NUDT16L1, ABTB2, SPAAR, CRTAP, BORCS8, NR2C1, PRKD3,
FHOD3, HRC, CA3, RGL1, AGFG1, HLA-DRB1, OR4C10P, MEMO1, PPP3CB, PRAF2, MTMR3, TMEM127, FOXC2, AIP, ABCG4, FAM20C, NME8, RSKR, LINC00926, C1QTNF4, ZNF566, SH2D1A, SCYL1, ANKRD35, WDR37,
POLK, ZNF865, BLZF1, STK10, PRKAG2, YBX1P1, SRRM4, REV1, DPYSL2, ANTXR1, BBS9, ERBIN, STMN1, IDS, GOLGA6D, ESPNL, CFAP141, CAV3, GALNT1, PPP6C, PFDN4, VCPIP1, HLA-DQA1, PELP1, DUSP1,
H4C10P, CPAMD8, HNRNPA2B1, ANGPTL2, TPCN2, H2BC26, CMAS, TRAPPC3, MTDH, LINC03041, PALLD, LYSMD1, DHX30, UTS2, PGD, DGUOK-AS1, FADS1, IER5L, KATNBL1, AOC2, NEMF, MED9, WIPF1, MON1A, CILP2,
CIBAR1-DT, CCDC81, ING4, INPP5B, PLAUR, CDK2AP1, IQSEC1, PDLIM2, LINC01600, TUBGCP3, PIH1D1, TGFBR1, PPP1R12B, AXL, TMEM191C, ZNHIT1, KDM5C, HSDL1, LAG3, L3MBTL3, ENPP3, VRK1, FOLR2, DGKI, SMAD9,
ERICH1, TMEM240, TRMT11, ADAM17, TAF3, IGHMBP2, KIAA1614, HIPK4, NOD1, CCDC42, RALGAPB, ZC3H12D, STRAP, TGS1, HS3ST3A1, NAA10, PEX11B, RNF216-IT1, MIR711, ST13P19, NDUFB1P2, BMAL1, BEND6, OGG1, BUB3,
FIBP, ARHGAP5, MTOR-AS1, EPB41L2, FKBP1C, CPOX, GRIPAP1, IRAG1, FLOT2, CENPI, EIF5AL1, SRGAP2B, KCNIP2, NDUFS7, GAB1, DNHD1, RAD1, ELMO1, CD79B, DLEU7, PMCH, LY6E, HCG4P5, ACAP1, GADL1,
CACNA2D1, PRR34, SLC35A4, COX7A2L, SYT11, HADHA, EAF1, RBBP7, UBR3, MOAP1, SSU72, PIGK, FAHD1, ZNF649, CHIC1, WDR45, CCL27, SHISA5, BOD1L1, PLA2G12B, AKT2, IFIT3, PITRM1, LIMS2, PRPF40A,
NOP2, SEMA3C, CCDC71, RPRD1A, E2F1, ARMC7, TCFL5, CENPN, MBOAT2, GABRG3, TULP1, ZCWPW1, OPA1-AS1, FOSL2, BTNL2, MAPK8, LINC01560, H4C12, GET3, NHSL2, C18orf54, ZNF592, CPAP, KCTD12, CCDC25,
UBXN7-AS1, KCTD17, SRGAP2, DOP1B, PFN1, LPP-AS2, VAC14, LIN9, NECAB1, PIK3R6, TRIM61, BIN1, HACD4, RCC1L, TMC1, CNTFR, RANBP3, ACKR5, CORO6, CHMP2B, SMIM11, GLI2, DPY30, NRIP3, VN1R21P,
SLMAP, OCM2, PRKG1-AS1, NIBAN3, CHD4, CTCF, CDK13, GPC2, JPH2, SOS1, GSX2, SYT2, ANKRD33B, H2BC8, FAM20A, ANKRD63, ARL15, NHERF2, PDK3, TIMD4, TBCA, AP1AR, NR2C2, DAPK3, IRF2BPL,
TERF1, KDM1B, FNDC11, COQ10BP2, KCNN3, MAP1S, EPC2, TAF13, GREM2, CDKL3, FGF1, MROH6, PRELID3B, MRPL9, ITM2A, BCAP29, JAZF1-AS1, MEGF10, ANTXR2, CCDC127, ST3GAL5, TCAF1, H2AC6, FAM20B, PIK3R4,
ST6GALNAC4P1, SNCA, IGFBP3, NAGA, PDZD9, PXDN, DNAH10, ADAM10, SET, WDR20, WBP2, FOXJ2, RAB4B, TMEM100, IQGAP1, CCDC77, PARL, SPIRE1, SLC24A3, TRIO, NPL, CYRIB, CDV3, JAK3, LSM1,
HNRNPLL, SH3PXD2A, NDUFA10, ARHGAP23, SLC35E4, UQCR10, RPS12P5, ANGPT2, MSL2, RPS10P20, CBLL1, LGMN, FAM32A, LMBR1L, GEM, TMEM43, HNRNPCP7, FAM219A, WWP1, HSD11B1, ERAP2, EIF2B5, SUMO4, GVQW1, LPCAT1,
CENATAC, S100A13, SORBS3, RUNX2, AHCYP2, ASPSCR1, RELN, NMT2, TCERG1, ABHD8, EPHA4, ADAM9, FRS2, IFNA5, CENPE, USP19, HNRNPC, TMEM185A, PRDM15, DLX6-AS1, PPP3CA, GTPBP1, GPR85, CDC42EP2, NANP,
CSDE1, MED24, ATXN7L3, AAMDC, HTR2A, ATP6V1C1, SLC9A5, FAM181A-AS1, HRAS, YBX1, RBBP5, VPS53, NUF2, MMS19, EWSAT1, DAXX, LDHAL6CP, EBF1, USP6NL, PGM5P2, RNGTTP1, PTGDR, SEMA4C, TRMT6, USP34,
CMKLR2, FBXW2, TMEM71, FAR2, SDR42E2, TNC, BLOC1S4, PPM1N, MIB2, MAPRE1, TFEB, SAMD4A, RIMOC1, HAUS6P1, SLC35A5, ZNF24, SH2B2, MT3, IL18R1, PHKG2, UBA6, WDHD1, HS1BP3, ZBTB2, SLC44A2,
ZNF586, SHE, HSD17B6, VDAC1, LCNL1, SIGLEC22P, POLR2G, EAF1-AS1, OR7E35P, CBX3P5, GLCCI1, FTO, EIF5A, C2orf42, ZNF582, MLNR, C1orf167, MINDY2, C1QTNF2, NOLC1, NUDT21, QTMAN, ARHGAP31, SHARPIN, LRP8,
CD58, RAB41, KCNMB4, SECISBP2L, GUCY2EP, KCND1, FGD5-AS1, FTH1P7, NOAZFP, ZCCHC4, GREB1L, NDRG3, SRGAP2C, ZNF394, FTLP3, MRPL27, MCC, RAD51AP1, DCTN3, SLC26A10P, RPS3AP2, RRP7A, TESK1, TNNI3K, POU3F4,
NPY6RP, FOXN3-AS1, ZCCHC3, SBDS, EDNRA, EGR2, KIF20B, ST13P6, NUFIP1, MED30, PANK2, RPRM, REEP3, SMG7, RHEB, USP24, UBE2FP1, IKZF4, COL25A1, SYN2, NOD2, ITPK1, S100A16, PRMT3, CYP7A1,
ARRB2, PPBP, IGLL1, PCIF1, MAN1C1, GABRG1, UBE2L6, IFT25, PTOV1-AS1, ACSS2, GP5, STAC3, LANCL3, SIGLEC1, KIF22, SGCB, CHD8, TRIM41, BIRC8, MICB, HBZ, ACTRT3, SNIP1, SNX25, PRDX5,
SLC25A6P5, ARHGAP26, IFI44, MRAS, ARHGEF12, EPHX4, ATPSCKMT, AUTS2, OPN1SW, BLM, GMEB1, PI4KB, OR8S1, TYW3, APOBEC3G, FAM228B, TOP1, LRRC63, LY6S-AS1, PSMF1, EWSR1, CSTF2T, MXI1, CDK11B, COL8A1,
FLNC, YARS2, METTL22, TRIM62, ORC1, DIP2C, NTRK3, POPDC2, ZEB1-AS1, KAT5, CNRIP1, FALEC, IFIT1P1, SNAP23, EFL1, RNF145, DPYSL3, PUM1, DLG4, NCAPD3, RASSF2, CMC2, RAB31, ZNF768, LINC00582,
MSANTD4, PWP2, ZMAT5, TYW1, TIAL1, RSRP1, TM2D2, CCDC136, IGF2R, SLC2A1-DT, CAMK4, HLA-DRB6, ERCC8, FOXK2, PIM2, NUP188, LYST, UBR5, RAB42, KYNU, FCER2, AKAP11, PLEKHB2, CCT6A, MCUB,
KIAA1191, NARS2, OPRK1, RPS12P21, DNAH8, MRPL20, CCR7, SLC2A4, CMYA5, RMND1, RRN3P1, RCAN2, CRIPTOP7, LAMTOR4, OTUD6B-AS1, SH2D1B, SLC30A4, ATP6V0E1, YWHAZP3, C12orf43, FAM222B, MCRS1, KLHL7, ITGA8, HNRNPH3,
GNG5, FTH1P2, KIF4A, PGS1, MRPL33, BAD, EID3, MC4R, DRP2, PCBP4, NSDHL, RAB40B, PALM, SPTAN1, DHRS7C, ADCY3, FKBP1A, MIER2, PPIAL4G, DACT1, TNPO2, SEMA3D, PREX1, IRF4, FBXL7,
SENP3-EIF4A1, OR6B3, ZFP64, NPIPB7, FAM204A, FXYD1, KLHL24, POLR1A, ARL4D, OLFML2B, PEX26, SLC45A3, ADAMTS3, IZUMO1R, BBX, CTSA, GBP5, RBMS1P1, TMEM126B, PXN, GPN1, ENO2, AKAP5, FRYL, SOFU1,
FNDC5, QRICH1, FAM193A, KDM4A, POFUT4, ABHD12B, LINC00545, PCBP1-AS1, LOXL3, SDCBPP3, FAM219B, FARSA, NXPH3, TENT2, ZNF529, BMP1, SNX21, GNA11, MORC2-AS1, THAP10, COPRS, NDUFB5, GATA3, TMEM39B, GGNBP2,
TIMM8BP2, NCBP2-AS1, U2AF2, ADGRL4, MMP9, SNRPFP1, COPZ2, DNPEP, SH2B3, PRR33, MR1, CALD1, MCM2, ANKRD33, CCDC85B, PIP4K2B, HSD17B14, ARHGAP19, BCO2, PPP1R18, VPS33A, YTHDF2, DDX3P1, KIF3C, ZHX3,
CCNA2, GRIN3A, UPP1, ZC3H10, HHIPL1, PRKDC, SKA2P1, GIMAP1, NDUFB10, MIR3164, CDK7, NPAT, NCKAP5, FIGNL1, IQCJ-SCHIP1-AS1, FTL, DLGAP1-AS2, OXTR, UTP15, WEE1, NCAM2, TIMM22, TNK2, ACACA, ELL,
RNF216, NDUFAF2, ERCC1, HAUS8, SHROOM4, IGIP, PBX2, HNRNPA1P70, DNMT3L, ATP5F1A, PFKL, GPCPD1, LINC00677, FOXL1, UPF2, EFL1P1, FBXL12, PTBP2, SPESP1, NBN, GAL3ST4, RAB5C, MAF1, DLC1, HSPA9P1,
OSBPL10, SOX30, NCOA7, ABCC5, RPL7L1P3, VPS9D1, FBXO7, TOP3A, SAMTOR, TSHZ1, TCAF2P1, H1-12P, COPG2, HES5, PRPSAP2, ANKRD13C, PAQR3, CENPB, MBD1, GIMAP4, GABRQ, SLC22A3, H2BC5, CEP250, CEBPB,
KCNK4, ICOSLG, TCTA, WDR77, ZSCAN30, ZNF544, ABCG2, CHIC2, PINLYP, C7orf25, EYA3, PYHIN1, SAXO4, PYROXD2, ADRA2B, HNRNPRP1, CIT, KRTAP17-1, TRABD2A, ZSWIM8, STEAP1B, DAGLB, SELENOW, RPL39P34, CIAO1,
ASB2, RBM23, MTX1LP, ALDH8A1, SLC2A9, TMEM47, HOMER1, TRIR, ARHGAP1, ABHD17AP3, ZNF623, AHDC1, CNTN6, CIC, PPP4C, CHST6, OSBPL10-AS1, ACOT2, AP4S1, AK3P2, BST2, GRK6P1, KHDRBS1, PSEN1, FASTKD2,
RHOT2, TVP23A, ZNF211, SPATA31F3, GOLGA7, UBE2Q2, RFX2, ANKRD20A12P, POMGNT1, RBBP9, SARNP, MYCNOS, STRC, PAPOLG, MAP2K7, ANKRD23, ADAM1B, PTMS, EP300, C20orf202, STING1, PTPRM, SLC25A26, DIAPH2-AS1, CBX3P4,
ZNF461, SWI5, DUS4L, ERCC3, ATP11C, CDK16, ARL14EP, FADS2, LINC01620, ETS1, CLOCK, FUT7, CATSPERT, GTF3C4, PLOD1, CAMKK2, DUT, SELPLG, KCNA7, ZNF358, PTGES3P3, CTC-558O2.1, LRRC34, ATF2, NELFCD,
ZNF699, ZNF521, FCGR2B, BBS2, TBC1D5, APOBEC3D, PPT2, BCL2, LSM6, FTH1P23, DENND5A, PRKACB, VIM2P, GPR162, GNAS, CHRAC1, TOMM70, CYC1, SLC15A4, GAA, RICTOR, SLC2A4RG, MYPOP, PCGF1, PPIAP10,
H2BC17, SUMO2P1, MED28, SPINDOC, EPS15P1, IKBIP, FAM228A, SGCA, MRPL55, MIR5685, ZNF575, OTUD4, ATXN7L1, IFNAR2, ZBTB7C, SRSF3, SH3GL1P3, HTATSF1, NLGN4X, PPIAP22, CHD9, NBPF13P, RPL37P1, POLR2B, RAP2C,
TBCEL, THOC7, SNRPD2, ZFP30, HAGHL, SYS1, ZC3H12C, CAVIN4, CHL1, POGLUT2, VPS13D, MAP3K10, AKT3, LARGE1, FAM184B, CNOT7, BLTP2, EXOC1, DLGAP4, TMLHE-AS1, DKK2, ACSL1, ANGPT1, ZNHIT6, SERF1A,
LHFPL6, RRAS2, NGF, ZP2, TPM3, ZNF41, NIPAL4, KIF5B, NOC3L, ATG101, SNX11, CRYBB1, MMUT, MAP4K3, ZSCAN4, CFL1P2, EFTUD2, HLA-DRA, POLR2J4, CACNA2D3-AS1, GNAQ, PKD1L1, TOR1A, C5AR1, COQ7,
ASIC3, LINC00957, CAPN10, CRY1, PLEKHA4, RHAG, RAB23, ZNF480, MUL1, PRTG, P2RY2, GPIHBP1, XPA, PALS1, COXFA4, CDK1, RPL23AP7, MEX3C, AP5S1, KLHL29, ZNF462, ARPC5, ADORA2BP1, SCARNA9, BDH2,
RAD18, CENPW, SPAG5, ATG14, ACSBG1, C8orf44, AASDH, DNM1P47, FBXO3, NCAPH, TM9SF4, GPR146, LTBP1, SRRD, PTCD1, ADGRL3, BLOC1S2, FBXO8, TBXA2R, EPHA1-AS1, PIAS1, TPM4, DMWD, MGARP, PPTC7,
APOL1, UQCC5, SCRN3, SETD2, PHF13, GOLIM4, PURA, TNS2, SLC25A40, SNCG, CCAR2, CIRSR, RABAC1, CD27-AS1, GLUD1, SRFBP1, ANAPC1, GPC6, KIFBP, NFIA, MIR3909, RIC8A, UBA2, NES, TIMM8AP1,
RHOC, TEX12, CCND3, SF3A3, FAM9B, ZNF398, DISC1FP1, PXDC1, ZNRF1, PDZRN4, KAT8, ARMC5, PCDH11X, UBOX5, PLA2G2C, DCLRE1B, RCN3, MAP2K3, TEDC1, ABR, GSN, TEX46, ISM2, SUGT1, RANBP1,
PDE6D, UBOX5-AS1, ATP2C1, GIN1, STARD3NL, DYNC2I1, ASPH, CCNQ, PPIAP19, SNORD4B, SNRPGP9, RNA5SP52, SNORD67, MIR27A, RPL35AP31, RNA5SP492, ATP5MGP6, COX7A1, MIR320C1, BANF1P5, ARL2, GPR33, CASS4, GPHB5, ANKRD26,
CDRT8, NPM1P11, DNAAF9, FAM13B, TRIM26, KDM5C-IT1, DYNC1H1, STUB1, PPARG, PTCHD3P2, PRKG1, KRT18P1, CDK11A, PPIH, SPAST, ZKSCAN4, KLC2, RRAS, PPIAP7, MIEF1, ZNF532, GINS3, GRAPL, ITPKB-AS1, IFI27L2,
ARMH4, HSD17B12, KTN1, CRIPTO3, HIPK1, HMGB1P37, NEDD9, PPIAP31, FLII, INVS, OR7E122P, PLAAT4, ANOS1, APH1B, HLA-C, ACTN4P1, ACAP3, VOPP1, HSPE1, SUZ12, BCR, TSC22D4, HTR7, C2orf69, HMCN1,
NGDN, CSRNP2, MAP1A, HDGFL3, NUDT10, NIPBL, RPS4XP9, ADCY8, SLC25A3P1, CDC42EP3, TLE3, TAF2, ZNF484, ANXA1, SNRPA, BLVRB, ZFHX4-AS1, PLEK, POLR3F, TMTC3, C6orf47, SOX5, ATG5, ARHGAP23P1, TRAF1,
SENP3, ARL6IP1, ABHD17AP4, LINC00670, CNTLN, ZMIZ1, SERHL2, GPX3, B3GALT4, SOCS6, ASF1A, ZSWIM3, LGR5, ATP6AP1, PNCK, MAP4, SMARCA4, NXPE2, MRPS15, FTH1P19, B4GALNT1, DNAH3, GMFG, RUSC2, ABCF1,
BMS1P3, OR7E155P, PIP4P1, MICOS10P2, RCN2, ASGR1, LYRM2, EXOC6B, GJC2, KIRREL1-IT1, TCP11L2, PPIA, FIRRM, AIMP1, COX4I1, RNF26, GBP3, BAK1P1, GTF2B, MIR3960, CRCP, ANKUB1, NIFKP1, HRH1, ARF3,
NCBP1, PPP1R21, OR7E103P, DIAPH2, PRMT2, PRR13, RNF7, PRKRA, TMX2, ZMAT3, TRIM48, ADAR, LINC00648, KLHL2, APBB2, ST13, USP47, CRELD1, EIF2S1, KIRREL3-AS2, AGO3, JOSD1, CASQ2, PPIAP29, TOM1L2,
HDHD5, ZNF329, PPIAP6, ELANE, ZNF563, ADARB1, WDR88, TDRD12, SNTB2, LYNX1, AFG2A, WDFY3, BCAS4, ZNF45, ATP1A2, TSPYL1, AXIN2, SCP2, HERC2, CEP350, XXYLT1, COX20, STAG3L1, RUNDC1, CUL4A,
CBR4, TNFAIP6, MIR24-2, CSTF2, NKG7, SLX4, KCNG4, ZNF629, FAM91A1, ADGRL2, FBRS, CLASP2, USP33, BBS10, ZNF222, DNAJA3, TAGAP, APBB1, MARK1, HLA-DQB1, CDH8, TALDO1, RNF150, ARPC1A, ZNF574,
NKAIN3, TAF9B, DYNC1I2P1, ZNF420, CTSZ, E4F1, CDIPT, TRMT2B, GZMB, RTL6, ZNF451, RRM1, PLK1, TMEM184C, MAP3K8, RECK, HTRA4, EDC3, NOG, IL36G, MAPK7, DRG2, DZIP3, RASGRF2, PRAME,
SERF1B, GNPTAB, TENT4A, PPP1CB, EYA4, EPC1, ZYX, CDC42BPB, MPLKIP, GIT1, POLR3A, BRPF1, CYP2T1P, PIK3R3, NFATC1, JKAMP, RELL1, ZBTB6, CEP57L1P1, IL13RA1, NQO1, SSBP3, TBX15, LMO4, VPS50,
SUPT5H, FTH1P12, MANEA, CYP51A1P3, RRP9, CDR2, TEX26-AS1, PSMC1P9, CENPF, ANKRD20A14P, MYLK-AS1, OGFR-AS1, ZNF561-AS1, KCNT2, SRSF5, IGFBP5, TRIQK, LRRC53, HLA-B, ANKRD13D, CARM1, MTMR4, SMR3A, TESPA1, ITGB5,
PDCD5, MYOZ1, HYCC2, PABPC5, SNORA3A, RHOQP1, GPALPP1, ZNF827, LINC00920, XIAP, CDK12, RPL9P16, ACYP1, COPS8P2, SORCS3, CD2BP2, ENTREP3, CRHBP, USP2-AS1, PTCH2, AMDHD2, PFKFB3, STAM, ZNF879, METTL21A,
CFAP58, PMS2CL, EXOC3-AS1, CLEC10A, ABI2, PRRG3, GYPA, FLT4, LURAP1, HSPB1P2, TMEM200B, GLIPR1, RUMY4, PLEKHF1, YWHAZ, FMC1-LUC7L2, FAM177A1, UPK3A, PARPBP, XPO6, HRH2, SPDL1, PI16, GALNT15, FEZF1,
PROS1, CKS1B, HINT3, TRIM58, SS18, FOSL1, EXTL3, EIF4A3, SFR1, SPAG5-AS1, GPN2, TMEM150C, EXO5, FAM131A, SNORD33, IL25, TUBA1A, PLA2R1, CCDC28B, ZNF260, ZNF160, OR10Y1P, ZNF570, CNTNAP3B, AZI2,
MTERF1, SLA2, DOCK2, ARL17B, INPPL1, DNAJC21, SDR9C7, RABGAP1, PHLPP2, ICE1, NEK10, FTH1P16, SKAP2, RNASE3, AKT1S1, KRTAP5-7, RUMY3, INTS6L, RELA, GTF2F2P1, SOHLH2, ACTR8, ZNF542P, ST3GAL4, JAM3,
C9orf50, STX18-AS1, MISFA, TMEM38A, TAF9BP2, EIF3K, TRAPPC4, TRAC, NPRL3, TPST1, DCAF7, GBF1, ZNF777, CALHM2, SYNC, NAPG, FASTK, RBMXL1, GNAL, PERM1, CHML, HAPLN2, ZNF287, RUNX1T1, POLR3G,
CRLF3, RNF121, MIA, GPBP1L1, MAPT-AS1, THEMIS2, LINC00163, KLHL28, R3HCC1L, ESS2, PPP6R3, YBX1P10, SIAH1, PRR16, HDDC2, NUP205, LLGL1, DPY19L4, DSPP, PON2, FBXO45, GPR3, CHD2, MIR4469, XRN1,
IVD, SHISA3, ADRB2, HSPA12B, LINC02912, UBR7, DDX19B, PDE1B, TMEM94, INHBA, CCDC175, CNOT6LP1, MED29, ISCA2, EXOSC10, NDUFV2, NLGN2, PPM1D, DAAM2, DDX41, DNAJC27, ASPA, INTS9, ABCA1, PPARGC1B,
KLF8, RBM33, PMP22, LINC00639, ARHGEF9, EFS, POM121C, HMGN2P15, CLDN5, API5P1, SUSD5, MED17, SYCE2, ZFP57, MTMR2, FSAF1, DPY19L1, OR8J1, AIDA, HNRNPUL2, SRSF1, MLLT10, AHCTF1P1, HADHB, DRC12,
EXOC7, CYREN, EIF1AD, RBM38, COL8A2, HCST, BCORL1, PPFIBP2, RAMP2, STK4, CTSL, ELMO2, PKD2L2, CRYZL1, GPR176, FAM50B, UQCRB, VPS36, LDB3, HLA-U, OSBPL6, A3GALT2, PCDH20, RPL35AP32, NR1D1,
CXCR4, FYB1, LANCL1, TRMT112, IGKV2D-23, KIR2DP1, RAMACL, HIF3A, INTS3, MTNAP1, CD70, VSIR, RASSF8, ZFYVE19, CTB-174D11.1, OSBPL9, RPL9P29, LINC00398, EFR3B, DDHD1, CRYBB2P1, CNOT6, CCDC142, PDCD6, MMGT1,
PLXNC1, POM121B, TMX3, MYL12A, TOE1, ARHGAP6, FABP7P1, POLR1F, SLC2A5, GUSBP1, KLHL4, TMEM44, SHANK1, NDUFV3, COA4, GMPR2, SACK1C-AS1, GRAMD2B, SNRPB, NUMBL, ELOA2, MTHFR, CEACAM21, SSC5D, LINC00942,
CBX3P2, PITRM1-AS1, FOXP3, ARHGAP21, ZNF746, ZNF426, H2BC10, IL33, C1QA, RAMP2-AS1, SAMD4B, KLHL14, TRDV1, CGRRF1, ZNF534, SYNPO2, LRCH2, RPS6KA4, MED8, MIXL1, MIR99AHG, PRDM8, ARID1A, SRI, PBX2P1,
CS, ZNF254, ADAM23, NEDD1, ELK3, SH2D4B, BCHE, ADAM20P1, ABHD17A, GK3, HMGB3P10, REPS1, PDZD4, BCL6B, WDFY4, HSD17B10, INSYN2B, ASMTL-AS1, SDHAF3, USP22, HBM, OR52N3P, SLBP, XPO4, CXorf65,
ARL2BP, GPR107, DHCR7, MRPS9, ICAM1, PSTPIP1, ZNF350, SUPT16H, SLC45A1, KIF3A, MPC1, TMOD3, GABBR1, ADAMTS5, GPR68, H4C5, CASKIN2, RMND5B, PRR29, LETM1, TBX1, CABLES1, NPIPB4, PURG, SCCPDH,
ZNF808, CD68, POLRMT, ZNF571-AS1, PEAK1, DDR2, STAT2, RNF220, PLXDC1, ACSM5, MIR5188, FAM220A, BRD7P5, GNL2, HEMGN, MCMBP, SUMO2, LINC00426, RNF20, C22orf31, PCDH18, TLK1, FCER1G, CHL1-AS2, OR56B2,
SWINGN, ZGPAT, C1QTNF1, HSPA6, LRRC4C, RGS7BP, TRIM35, ERG, CD38, ROBO4, HSPA12A, GADD45GIP1, SART1, ATG2A, DAB2IP, ASH1L, ZBTB8OSP2, SEPHS1, FAM181A, KRT34, NT5DC2, GAPDHP14, HTRA1, FAM8A1, MTND4P14,
TMEM33, FBXO33, CD69, ITGA2B, USP35, KRT73, HLA-L, BDH1, ZNF830, LINC00954, LDB2, REXO1, HDGFL1, SLC9A1, ZNF263, LARS2-AS1, ADAT1, RMDN2, KRABD4, GNGT2, HCCAT5, GCDH, DNASE1L3, PRR4, SNRPA1,
LSM7, EFCAB11, ZNF512, PRKAG3, PHEX, LINC00924, OST4, SOCS3, SHFL, RFPL1S, RTN2, COX17, MRPL34, CHEK2, ST13P4, MYCN, FBXW4, CCDC197, FOXB2, HDAC3, DNAJC2, NAGPA, NAPB, MAP2K1P1, HBCBP,
HLA-DQA2, DTYMK, ESAM, CREB1, RBPMS2, RSF1-IT2, OAS1, IER5, ATP8B2, NAP1L4P1, HAPLN1, LINC02875, CHST12, CCDC137, CFHR1, MPHOSPH10, PGM2, WARS1, MIR6080, USP20, SEPTIN1, MX1, FRMD1, GCHFR, KLHL36,
GFOD2, NECAP2, FRMD3, DDX1, CWF19L1, RHOJ, LL0XNC01-116E7.2, PHKB, C8G, PPP1R9B, BHMT2, SUN3, ITPKB, SAMD9L, GNG11, BPNT2, NR1D2, NAIF1, ZFP82, RTL5, LDAH, ESYT2, KANSL3, DHX58, RNF152,
DCDC2C, GJA4, ADAMTSL1, PTPRB, THBD, KANK3, TBC1D1, G6PD, IFI44L, TECRP1, YWHAZP2, PGM5, ITGA5, CEP131, RAD51, ZNF880, PCDH12, PRR25, CEP20, KPNA5, NKAIN4, NAA80, THAP4, CDC14A, TM2D1,
DHH, ZNF283, ANKRD40, ZNF226, AKT3-IT1, UPK1A, PIK3CD, UBE2Z, TCOF1, PPM1M, ME2, SLC51B, KIF7, DOCK9, RYR3, POU4F3, GPR137C, RAP1AP, COLGALT1, DISP1, TRAPPC5, AXIN1, LONRF1, IFITM2, TRIM38,
RIPOR3, ZNHIT1P1, MAP3K20, CHST1, POMZP3, NSUN4, MRPL38, PJVK, IL18BP, ARL3, HDAC8, CAPRIN1, PPP2R3B, KIDINS220, KHDRBS3, SMCR8, BMP4, FSIP1, YEATS2, STAG2, MTX1, TDRD7, CDX1, GALNT9, METTL14,
AGO1, MPRIP, NUP133, GAB2, MYL6P3, WDFY3-AS2, INTS7, KIF25, LTAP1, ACOX2, GSTM4, SETP14, LRRC15, KRR1, PER1, WTAP, TMSB10, LRRC74BNL, DTD1, ZNF80, TRAV8-3, PCP4L1, MED22, ZFYVE21, MOSPD3,
POP1, SPTLC2, TRAT1, HOPX, REM1, GNPAT, P2RX6, ZNF829, KCTD6, SORCS2, SYN3, COMMD2, NPR3, RNF138P1, ZNF75A, ZNF549, TEK, RNASEK, MAGED2, GGA3, ANKRD44, GPR132, HEPH, EYA1, KDM3A,
CRMA, LRRC37A2, OLFML1, DAD1, PAQR6, HDAC2, HSF2BP, UBLCP1, PACS1, KAT14, RNA5SP483, STRADA, CBX7, BIN3, RNA5SP155, TBL1XR1-AS1, CAVIN1, KHSRP, CTLA4, UROS, MFGE8, INAFM2, SPPL3, DOCK5, ANKMY2,
FMNL1, FLJ45079, KRTAP5-9, SMPX, BLID, IL16, NFATC2IP, DUSP14, PAM, KCTD9, KLF16, C19orf12, KLF4, GNA12, GTF2IRD1P1, ABCC5-AS1, PID1, ALKBH4, NPTN, CD244, COL4A6, ZNF319, TRIM3, ZBTB24, EARS2,
HPS5, RUBCN, ZBTB34, RAB8A, SNX13, SUN1

Gene set: pancreas
A large lobulated gland of vertebrates that secretes digestive enzymes and the hormones insulin and glucagon. (BRENDA Tissue and Enzyme Source Ontology, BTO_0000988)
